Organism: Homo sapiens
Source: Harmonizome dataset GO Molecular Function Annotations
Set type: molecular function
Association: gene-molecular function associations from curated gene annotations
Measurement: association by literature curation

Genes (136):
CLCN7, ANO10, GABRQ, CLCN6, SLC12A7, ANO7, SLC26A2, CLCN1, SLC22A2, GET3, TTYH3, SLC26A5, GABRP, RHAG, SLC4A9, GLRA2, CLIC3, CLIC2, SLC44A1, GLRA1, SLC44A2, SLC26A1, CLCN2, FXYD1, RHBG,
BEST2, GLRB, BEST1, GABRA2, CLCA2, SLC4A2, BEST3, SLC12A3, SLC12A4, SLC18A3, SLC4A8, SLC13A4, SLC20A2, CLIC4, SLC22A1, GABRG1, AZIN2, APOL1, SLC12A1, SLC26A9, SLC17A4, CLCNKA, SLC22A5, SLC20A1, SLC4A5,
GABRB1, SLC25A3, ANO9, CLIC5, AQP1, SLC18A2, GABRR1, SLC34A2, SLC26A11, BSND, TTYH1, ANO2, ADAMTS8, ANO8, SLC12A6, RHD, SLC4A4, GLRA4, SLC22A3, GABRA3, SLC26A10P, CLCN3, GABRA4, SLC26A3, CLCN5,
ANO6, GABRR2, CFTR, GABRA5, ANO5, SLC5A5, SLC17A2, ANO3, CLCA1, GABRR3, SLC17A1, SLC5A7, SLC26A7, SLC1A4, SLC4A1, GABRB2, AQP6, RHCE, CLIC6, CLCN4, ANKH, SLC61A1, GABRD, CLCC1, SLC12A2,
SLC12A5, RHCG, ANO4, SLC34A3, OAZ3, GABRA6, FXYD3, CLCA4, NMUR2, GABRB3, BEST4, GABRA1, SLC12A9, SLC17A3, TTYH2, SLC22A4, ANO1, SLC26A8, SLC26A4, GABRG2, PCYOX1, CLIC1, GABRE, CLCNKB, GABRG3,
SLC22A16, SLC34A1, SLC4A10, SLC4A7, GLRA3, SLC17A7, SLC6A3, SLC13A1, SLC4A11, SLC26A6, SLC6A4

Gene set: inorganic anion transmembrane transporter activity
Catalysis of the transfer of inorganic anions from one side of a membrane to the other. Inorganic anions are atoms or small molecules with a negative charge which do not contain carbon in covalent linkage. (Gene Ontology, GO_0015103)
Link: http://amigo.geneontology.org/amigo/term/GO:0015103
